ZNF789 (zinc finger protein 789)
Homo sapiens, ChEA3 tissue library, brain

Content: genes co-expressed with the factor in samples of this tissue

Co-expressed genes (300):
LDHAL6CP, ACSM2A, GADL1, RDH16, ANKRD10, CFAP69, OR2AK2, ALPK1, INSL6, KCNE4, ZNF662, RANBP17, HTN1, DELEC1, RP11-307A17.2, ZC3H11D, SLC30A2, SLFN12L, CTCFL, GALR1, IYD, TIGD1, PARP15, AMD1P4, SLC22A11,
RP5-1000K24.2, EFCAB3, CYSLTR1, LINC02898, ARHGAP15, KIR3DX1, AKR1B15, RP11-568K15.1, NANOG, KLRD1, RP11-455G16.1, ZNF471, PRKD2, C4orf36, ADH4, PKD1L2, OLA1P3, TMEM154, TEX35, ZNF117, F2RL3, CFAP107, ACSM2B, FAM106A, IKZF3,
RP11-74M13.4, LRRC37A2, TMEM236, TCF23, ZNF774, PSMA3P1, POTEC, HCAR1, TIMM23B, TMPRSS11B, REXO1L1P, SHISAL2A, RP11-484L7.2, ASTN2, DAAM1, KYNU, NXNL2, CHD9, HTRA4, SLC22A25, ANKLE1, GTSF1, UGT2A1, DYNAP, ZNF286A,
MTPAP, KCNK6, TCAF2, RP11-749H20.3, NUP107, MDM4, MYLK3, NUP160, TCAM1P, SLC14A2, PDK1, POU5F2, MMS22L, C4BPB, SPATA6L, PHIP, TOGARAM2, MORC4, TRAPPC3L, RPS3P2, IQCF3, CTD-2554C21.2, RP11-286N22.8, PRR4, VNN3P,
BAZ2B, METTL21EP, TMEM212, AC008072.1, RP11-460G11.2, SIGLEC10, CPN2, SPTLC3, WDPCP, GSG1, FCN1, TPH2, AC011043.1, CA6, STAG3L3, PPP6R3, GABPB2, PCDHA4, ARID2, SLC16A4, RP11-153M7.3, CABP4, FMO5, FYB2, NHSL1,
FBXO48, ZNF562, HSD17B7, RP11-453N18.1, PDE6A, AC073333.1, TNFRSF9, SLC5A1, RP11-386I23.1, ANKRD20A19P, RP11-203I2.2, ADGRF1, AL365202.1, ASB4, SPN, SOX9, SYNE2, FOXG1, HSPE1P13, UGT1A1, CYP1A2, POLR2J3, RP11-10O17.1, OR13C1P, GPR82,
CSPG4P12, ZSCAN30, PATE4, ZNF670-ZNF695, CCL28, HSD17B2, KLF8, IL12B, TMEM105, RP1-76C18.1, HNRNPA1P7, IL12RB1, RP11-153I24.5, GBP4, NLRP12, OPRM1, GSDMB, TLK1, LCLAT1, PUS7L, MIER1, ZNF621, TMEM182, SLCO5A1, TRA2A,
NFE2L3P1, CLN5, PPIP5K2, RP11-468N14.11, FAM221A, FRK, GOLGA2P5, TIA1, MCTP2, SFT2D2, HTN3, CASP2, PTBP2, CSNK1A1, MRE11, ZNF793, CNOT9, NBPF14, SCART1, AK3P4, HELB, RPL6P5, AEBP2, SHISA9, TECRL,
RP11-169L17.3, ATP10B, KIR2DL4, C5AR2, RP11-526A4.1, SEC14L6, GCSAML, ZNF665, C6orf62, C1orf56, IARS2P1, EYS, EPPIN, PRRG4, CCDC122, EIF4E, FSIP2, KANSL1L, SNRPGP10, RP11-434J24.2, SH2D3A, NIBAN3, SREK1, FCRL2, PROM2,
CCDC169, OR7D2, KMT2E, ZNF785, GRAMD4P3, ADGRE2, CYSLTR2, PPP5D1P, RP11-572P18.1, SLX4IP, ACTG1P9, ZNF37CP, POGZ, MIPOL1, CLEC17A, LECT2, CTC-281F24.3, MCOLN3, XAF1, RP1-128O3.5, SRSF6, KCNA7, CAVIN4, AASS, CCDC200,
SACK1F, RASEF, TOB1, ETNK1, WDR93, CTD-2311M21.2, RP11-229P13.2, POU2AF1, WFDC1, ACOT11, NCMAP, ZNF284, RANP7, HPSE, THRAP3, MYOM3, TRAF6P1, RP11-44F14.1, WFDC11, NPAP1, MEIOC, CASP10, MOCOS, MLANA, CASP14,
LIMD1, AKAP13, RP13-346H10.2, SNX29P2, DISC1, ORC4, CA5B, EIF2B3, SMIM31, NECTIN4, ZNF557, RP11-536C10.3, TMEM33, ZNF568, THUMPD1, RGPD5, RPAP2, TRIM73, CCDC125, LYL1, OPHN1, AP002962.1, ATP8B3, LARS1, CNKSR3
